Relations of Homo sapiens DCAF6 in MSigDB transcription factor motif sets, through Pathway Commons

DCAF6 has its expression controlled by AR; CEBPB; FOXM1; HLF; HNF4A.